Organism: Mus musculus (genes given as human orthologs)
Source: Harmonizome dataset JASPAR Predicted Mouse Transcription Factor Targets 2025
Set type: transcription factor
Association: target gene-transcription factor associations predicted using known transcription factor binding site motifs
Measurement: association by computational motif search

Genes (1524):
SYCP3, CWC22, HNF1B, EIF1AY, PRAMEF7, RASGRF1, BPIFB3, FAM9B, ALYREF, TBKBP1, HSD17B8, UBL5, STAT6, CDYL2, EPHB1, ZZZ3, TRHDE, BRIP1, FOXF1, ALG5, DYNLT1, GFER, CDH2, ZBTB1, KCNJ12,
FOXO3, MAFK, SUSD4, SHTN1, ZNF664, PLCG1, NPPC, ELL, CCDC92, FANCF, CACNG4, ELFN2, FLACC1, CRTAP, PTCH1, LRIF1, UNKL, SPRYD7, SLC7A6, DLX2, DEFA6, PVR, PRIMPOL, ZNF786, CERS1,
RSAD1, ZNF367, DPEP3, FOXP1, RAI1, SLTM, TAF9, FZD9, EXOSC8, MT1X, RNF149, DDX56, TRIM71, DBNDD2, POLR1D, RBFOX2, SDC3, MYO9A, KIAA1755, DR1, LEMD1, SMURF1, TFR2, SUSD6, SPNS1,
ARRDC2, SENP8, CEP19, EFNA1, ESX1, CRMP1, IQCK, CASP3, NOXO1, ZNF667, SCCPDH, KEAP1, BCAR3, PIGX, TOP1MT, CPNE5, E2F1, PPP2R5C, LRFN1, ZFP28, TELO2, FAM78A, HCN3, PRKCI, POP7,
ZBTB25, RPS5, LDB2, KNOP1, MIGA2, YAE1, MINDY2, ASDURF, TMEM250, DYNLT2, H4C15, CFH, ACACA, TSPAN15, SSBP4, CHST15, ROCK2, RAN, BMPER, PCDH18, ZNF429, DRD4, UTP14C, CREG2, SERINC1,
HSPG2, RPL5, NUP210, TBC1D15, HSPA1B, TADA2A, CDT1, NOP2, NSUN2, ASAP3, RBFA, GNA13, DACT3, ZNF365, FBXO30, KIAA0513, LETMD1, DCAF12L2, LMNB2, DTWD1, PRKG2, SUN2, IPO5, ACAD10, FGF19,
SMAGP, CLCNKA, PSMA7, GRIK3, SLC19A2, ALG11, SHISA3, DPH6, IGF2BP2, ICAM5, XPO7, NOLC1, MNX1, ACADM, MAFB, OSBPL10, FEM1C, KRTAP4-5, NTMT1, ANK2, TRIB1, ZNF34, RASSF3, NOVA2, ATOH8,
AFF1, COQ9, PDE4DIP, TTLL4, GCC1, OR4C15, PIGP, CTDP1, ZNF518A, FGFR3, SLC39A6, SLC20A1, CHGA, COLGALT1, TPST2, APLN, NRTN, USP28, ARHGEF7, SLC6A4, L3HYPDH, PLEC, ABCC4, PTMA, SAP18,
COL19A1, PTOV1, CDK5RAP1, DOT1L, SLC35D1, OAS1, TMEM97, ACHE, MAGEB2, ARHGAP5, CIAPIN1, KCNAB2, FAM162A, COG7, SLC12A2, TCF24, SH2B3, RBM48, CHEK2, SOCS1, TRIP10, COASY, FBXO21, CARM1, NOMO3,
DNAAF1, TSTD1, EDARADD, SPCS3, SEC63, VN1R5, TUBGCP2, USP4, BET1L, MIX23, SINHCAF, DIPK1B, RTL8C, RUBCN, SEPTIN9, INSYN2A, MATCAP1, ELAPOR2, H2AC4, IGF2R, VPS13A, PPP3CA, SYT5, UNC50, NKAIN2,
DENND2C, PPT1, ATP7A, ADSL, NUCKS1, XRCC2, SERPINB6, RIPK2, SRCIN1, GLIPR2, ADAP1, PLOD3, GPC3, GSC2, EXOSC10, TAF4B, IFI30, NCOA3, CDIP1, HSPD1, CDPF1, SLC6A20, PRTN3, TCERG1, AGAP3,
YWHAE, DOCK7, DCP2, DCTN6, PLCL2, IGSF3, RNASEH2A, CLYBL, ABCB8, HERC2, MAPT, PSMG1, SPRED1, UGDH, DCDC2C, SFRP2, MRPL13, MRPL17, SIAH2, SH3GLB1, CHERP, PINX1, MROH8, SOD1, VWA1,
SORCS1, MBTD1, CCDC186, WNT7B, INPP4B, CD248, TMED5, POLR3D, PLET1, HOXD4, HOXD3, SLC52A1, HOOK2, JAK2, PCYT2, PHGDH, CCAR1, ZFPM1, DNAJC13, RNFT1, CNKSR3, CNKSR2, QDPR, GLRX3, LHFPL3,
STK11, ZNRF4, RAD51AP2, CERS6, NXNL2, DYDC1, STT3A, UTP3, PMM1, MGRN1, SOWAHC, AP2A2, ANKLE1, SRRM4, ARHGAP21, DAZL, SULF2, AASDH, LRRC42, PALM3, CCM2, TFAP2B, APBA1, MORC4, HYLS1,
CYP46A1, CMTM6, ACVR2B, GOLT1B, PDCD11, VAPB, EIF4E2, CALML4, ASH1L, TARBP1, SUN3, RASL12, TXNL4A, POTEA, STARD10, IRF2BP2, PATE2, TLCD1, VAC14, APRT, GEMIN7, NHS, AFG3L2, SQLE, SOBP,
KCNH4, ZNF296, SAR1A, CHAF1B, BIN2, CELSR1, PTPN4, HTR4, CCNI, TOMM6, GLMN, CBR3, PYGB, DNAH7, ASCL2, ZFP36, POFUT2, POFUT1, MANBA, UTP18, EYA2, HSPE1, SNAI1, SETD3, RNASE7,
DGKH, APPBP2, MIF4GD, TMEM132C, MPP2, STK31, MAP2K3, SDK1, THSD1, HMG20A, RSPH3, CLCN3, GID4, TSHZ1, MYO1D, MYO10, ZFAND6, PRDM15, ZFP36L2, ERC2, YIF1A, MRPS34, GNAZ, FST, MFAP3L,
LEMD2, NUDCD1, ZNF341, TCP11, KIF2C, BRCA2, KIF23, JKAMP, INSIG1, CCDC38, GTPBP4, NEUROG3, CCNE2, PKN3, TJP1, PCDH8, BUB1B, B3GALT4, BSG, ARSG, SAV1, UBE2T, ANKRD17, SCAF4, TMEM63A,
RBM3, COA5, ZNF180, TGFB2, SLC23A1, RALGAPA2, GPR25, TOB1, MED14, EML4, CNN3, CCSER1, EFNA3, CRLS1, GDNF, NUDT2, SLC16A6, ARHGAP35, PRKAB2, CSTL1, UNC13A, GPR137B, GJB3, TIAM2, IFT25,
SGPP2, GSX1, SCARB1, CASP9, BHLHE23, TMEM245, FOXA2, RALYL, SCO2, ZNF668, FAM177A1, DDX41, CROCC, ARPC1B, JUND, MOV10, GNL1, PLAGL2, EXO5, E2F7, PRPF39, DUS3L, FBXL6, MRPL45, SLC26A2,
COLEC12, PAICS, GLS2, USP20, ZBTB4, ZBTB9, SLC6A6, HTR6, KDELR2, PLEK, NR3C2, NAPSA, CRTC1, CRTC3, SMARCAD1, AACS, FA2H, HLX, CCDC116, ATG2A, DNAJC5, RNF157, SYCP1, NSMCE2, TRANK1,
PKNOX1, BCAP29, KLF10, KLF16, SLC4A11, TRIO, IL12RB2, ACOT7, PEX2, ERI1, GAS2, ANXA11, CATSPERD, ATP12A, ING5, PRKCA, TOMM34, RNF212B, PARS2, PI4K2B, NHLRC1, LMF1, PODXL, C1QTNF4, L1TD1,
PRR3, TOPBP1, CYP2S1, HSDL1, ABHD11, PGRMC2, CMAS, PNPLA1, SLC35A4, STON1, DLK2, LTB, UBE2QL1, WDSUB1, PAFAH2, CNOT10, OCLN, MCUR1, DOK7, USP48, VDAC1, ABCC10, MIPEP, SLC2A6, EDRF1,
SHQ1, TSEN2, DUSP5, KCNQ4, KCNQ5, OTUD4, GMCL1, ZIC2, CC2D1A, ZNF526, FKBP2, PRRC1, LRRC75B, PRPSAP2, GIPC2, SLC8B1, WASHC5, SARS1, GET1, VPS26C, PWWP3A, TENT4A, POLGARF, STUM, ATP5MC3,
TMEM268, CRACDL, BRME1, CASTOR1, MAJIN, PEDS1, TEKTL1, CHMP1B, SLC36A4, ADPGK, CPEB2, ABCE1, DLGAP3, TRAPPC6B, SEC61A1, DDIT3, GOLGA8B, PTPMT1, KDM1B, GGA3, VPS13C, BEX2, SLC18A1, PPP3CB, TEX22,
SYT9, FUBP1, SMPD4, BCLAF1, PLA2G6, NKAIN3, MAP1B, EPB41L2, WNT1, LMX1A, GBX2, MPHOSPH9, GAS2L3, NPEPL1, CLMN, ASXL3, DAGLA, POU4F1, ACTN1, NAT9, COX5A, SLC35F2, TSPAN13, SYNCRIP, ALG1,
EHMT1, WDR13, ZFP41, DEFB135, KCTD12, CRCP, SLC25A37, SLC25A36, SLC25A33, STOM, GPC4, EDC3, GCHFR, MND1, PFN2, PPA2, SKIL, CYTH1, DPH5, SPAST, THRB, CDH22, EIF4EBP1, LYPD4, MRPS7,
PLCD3, HSD11B2, SLC38A1, YBX2, NCOA6, NCOA5, ERG, HIGD2A, OSTM1, FANCE, HNRNPA0, HOXA7, PHF20, INSM1, LY9, PYGO1, CRHBP, FXR1, CHCHD3, CHCHD7, CHCHD4, ZNF510, TMTC2, B4GALNT4, UBL4A,
AGAP1, YWHAH, CHST11, MORN1, DOCK1, TSLIG3B, TSLIG3A, SMIM14, PTHLH, LLPH, ATF6B, AQP11, KBTBD3, ARL2, ARL6, TSR1, BROX, IGSF6, HNRNPR, SNRNP200, FAM111A, CCDC106, TTC21B, TRAPPC9, ILDR1,
FBXL20, SSB, TEX12, TSEN54, EGR4, OBSL1, SFRP5, MRPL14, ZCCHC14, DST, TRPC4AP, RGCC, PPP1R14A, PCDH17, ALKBH1, KISS1, NRIP3, CHSY1, COMT, EFHD2, ZDHHC20, KCNN2, SERPINA3, ANP32E, ALMS1,
PRR23B, RASGRP4, TMEM130, TCP10L, PHF7, PHF1, RPS21, ENTPD5, COX6A2, SNX30, IRGQ, CCNDBP1, CYS1, HSD17B2, HSD17B4, SLX4IP, SLC29A4, CBX8, CBX3, CBX2, ERCC5, MRPS16, PFKL, CLEC4C, OXA1L,
DOCK11, AFAP1L1, TMED7, FASN, CTBP1, GAR1, NIPAL1, PKDREJ, HOXD1, TNP2, TMEM201, SLC6A17, OR2AK2, OAZ3, OAZ1, SCD, INHA, TMEM64, BRWD1, TBC1D10A, RNASE12, WDR45, PRKDC, MKRN3, TMEM67,
EMX2, KLF7, KIAA1958, DNAJC17, EME2, DHX15, RPP40, DCLK2, MAPKBP1, KLRG2, UHRF2, NUDT16, PAWR, KCNS3, GLRX5, GRK6, KLHL7, KLHL9, UBQLN1, GPR19, HEATR5A, PRKCSH, NAF1, PLA2R1, ZNF541,
CTNNA3, TM7SF3, HDAC10, KCNA6, RGS19, ZNF706, ZC3H13, RNF111, SMAD5, SYPL2, RFX7, IBA57, ADNP, MRGPRE, CLIC4, CDC5L, NSUN5, CSF2RB, CFAP36, AKIRIN2, IL4R, PPAN-P2RY11, GTF2F2, LDLR, CCDC150,
LRRC4C, PCED1A, FCF1, LLGL1, FLVCR2, DACT1, SPTBN4, TFAP2E, CHMP2B, NCAPG2, MSL2, EIF5A2, APOH, CCDC57, MORC1, TTBK2, ACBD4, MRPL43, NEK6, NEK3, NEK8, AURKB, ACADVL, ZHX3, ZNHIT1,
ZP3, CPM, KRT18, TMEM259, ARIH1, FUS, SMYD5, SMYD2, CLK3, ONECUT1, CIDEA, HSF5, FRS3, FAM174B, SULT2B1, SACK1F, TAF5, PCF11, PIP4K2B, TRIM23, IHH, NTSR2, NTSR1, MYL12A, PEAK1,
BATF2, AGO4, FAM120B, USO1, DBX1, TBC1D20, TBC1D2B, SLC27A3, SLC24A3, EXOSC1, EXOSC5, PSMB10, NOC2L, FBLL1, RAB8B, GREB1L, DDX39B, PLXND1, BLVRB, GNPTAB, CBFA2T2, KIF26A, PURA, KCTD11, MED31,
PUM2, TNFRSF10D, DDX10, VWC2, ITPK1, ASL, ASAH1, BNIP3L, PDGFB, LONP1, NIPSNAP1, BIN3, IGDCC4, HLA-DMA, DMRTC2, RPS6KL1, CYP7B1, THEM4, AGPAT5, AGPAT4, CCNK, LRIG1, CLHC1, FAM114A2, FRMPD1,
GEMIN8, EIF3B, MKKS, BARD1, NFXL1, GREM1, PPP1R36, PPP1R35, BRAF, MMACHC, GPRC5A, AMACR, DDX59, DNAH9, MEIOB, RARRES1, ZNF407, PXDN, DCAF13, DCAF11, C2CD2L, CREB5, GTPBP10, PRCP, ZNF397,
CRELD1, GALNT9, KIF17, WDR20, SELENBP1, SNX17, SNX15, SNX14, R3HCC1, MAP4K1, MICU2, NEFH, SPINT1, CLASP2, CIRBP, PDE8B, ASTE1, TCF3, STK32B, PRDX5, EYA4, CYGB, RHOU, OGFOD1, OGFOD2,
COMMD3-BMI1, TRAF3, TRAF5, TRAF6, POLR1A, HOXB4, NR2F6, MAP3K5, MARVELD2, SMCO4, ABRACL, RNASEK, NKD2, MIXL1, RPL37, XYLB, DGKQ, TXNDC16, EMC8, SSH3, CENPQ, CABIN1, ANKRD46, ANKRD42, RBM33,
FIBCD1, UGGT2, ITPRIPL2, C6orf89, MTHFD2L, STEAP2, ABCA5, LVRN, RAD52, SNTG1, GORASP2, FNDC3A, CCDC136, ASNS, MINK1, ETV4, CAND2, LUZP1, SPPL2A, MTCL1, ATP1A4, ATG4D, TMC2, RSPH1, DENND4C,
NPTX2, CHML, LGALS4, NMU, MYO16, TRNT1, TAX1BP1, ZFAND5, RASSF7, CHD6, MPZ, QRSL1, PMVK, GRIN2A, TCAIM, TSFM, DDX28, MANEAL, LBX1, AGFG2, CRYGN, RUMY4, RBMY1D, RECQL, ACTR3,
GDE1, NAPB, LARP1, LARP4, SLC35B3, SLC35B4, ZC3H7A, LONRF2, URB1, RUVBL1, GTPBP6, PCGF2, DDOST, MCOLN3, TTLL8, CCNE1, MCU, RTN4IP1, TIMM9, ISCU, DCP1B, USP13, SMIM7, ZNF451, PPP2R3A,
NQO2, ARRDC3, SHISA7, TGFBR1, ETFB, SH3RF3, TOR1B, LRRC10B, PER1, HAPLN4, TDRD5, MBTPS1, CD151, ASCC3, CACNB4, B3GALNT2, B3GALNT1, ATF7, SDF2, GFPT1, PPT2, OXTR, TSC22D1, CXCL3, NAA10,
LIPT2, NDUFA6, SYCE2, HAUS8, LMBR1, VPS8, TMEM63B, COA6, CA8, FBLN1, PECAM1, GPR27, NPRL3, NPRL2, SHCBP1L, SIRT5, MFAP3, SFXN5, STAG3, C1GALT1C1, ACIN1, SNX5, GABRA4, MUSK, SLC30A4,
TUBB6, TUBB3, SH3BGRL2, COPRS, DRAM1, ZNF711, RPP38, MACF1, NT5DC3, CD300C, CSMD2, SLC16A9, ARHGAP33, TAOK3, SLC15A3, RNF43, DCUN1D2, FOXR1, NCOR1, RAP2A, LRRC58, LMO7, PSMC2, TMEM191B, VSTM2A,
GSTM4, SH2D5, PDZD8, SGPP1, NRAS, ZBTB43, MRPL57, STRIP1, AREL1, SLIRP, LIMA1, SPESP1, AKT1, IFNAR1, SOX13, HES5, RYBP, PKP1, MILR1, SUV39H2, UGP2, LNX1, DCAF4L2, EHD2, TEX13B,
HOMER2, THAP4, TRIM16, POPDC1, PRELP, DPAGT1, TXNDC5, TMEM176A, NUP54, PRICKLE1, SMAP2, TMEM120A, NEK11, MLXIP, PPARA, N4BP1, IMPA2, EXOG, FIGNL1, PNPT1, RAB9A, COQ10B, MPEG1, SIGLECL1, EFNA5,
BYSL, SERP1, NAB2, SKIDA1, JAG2, TNRC6C, CCSER2, ECSIT, SUPT6H, SLC5A6, IMMT, MED21, MED20, PARP6, FGF20, MPST, HMGXB3, PKDCC, P3H4, IAH1, JOSD2, SOX6, CRTC2, AMN1, RPL22L1,
GOLGA3, DNM1, COL4A2, COL4A1, IPO11, IGFBPL1, SIX2, EIF2B4, IFT140, MYT1L, TMEM141, FAM32A, MYBL1, SMOC2, ZNF853, SRSF7, SRSF6, SRL, PLAUR, TIMM17A, PIGL, NTRK2, CETN3, DNAJC2, BAD,
P2RY1, ANGPT4, ARHGDIG, KBTBD13, TBX20, FRMD6, GMEB2, KLF17, KLF15, KLK1, PTPRR, CPED1, DNMT3B, ZDHHC14, ZDHHC17, ZDHHC16, SULT4A1, HINT2, SOX21, LIPG, RTCB, ICA1, ACOT1, SLC35D3, LRFN2,
RPS17, PUSL1, RRAGA, PTPRN, REXO1, SLC25A16, CCDC18, STAM, MAGEB6, ZBTB16, ZBTB18, SERTAD4, WASL, NIPA1, MAZ, ARF6, RAB11FIP3, NSDHL, NUBP2, SCN10A, LYSMD2, SMARCA4, OLAH, FCGR2C, ARHGAP4,
MRPL9, LDHAL6B, POLR2E, TMEM238, SUMO2, TMCO6, HCN4, TMEM11, SIM2, MEX3B, MTMR7, MTMR4, S1PR2, ENY2, CDK8, SGSM2, RPL15, GPATCH8, FAM174A, BRSK2, PLEKHA1, ECI1, RTF1, SMCHD1, JAZF1,
MAK16, IL27RA, AMZ1, AMZ2, DMXL2, EID2, MAPDA, RANBP3, CCNT2, MSMO1, RSRP1, OAF, COG3, CHTOP, NHSL1, SART3, PRR19, GNPDA1, PRR7, DVL1, GJD3, NOP16, NYNRIN, ZNF865, IDE,
RRBP1, KIAA0586, MRPL37, YTHDF3, MTMR12, RBM45, PPM1L, LIN28B, MPPED2, ITPR2, OPN3, FGFBP3, MGLL, PACSIN2, PM20D2, LRRC71, MOCOS, RBMS3, DPY19L1, TMEM117, MOV10L1, STYX, DUSP18, UNC80, BMPR2,
SYT12, CYCS, VPS33A, ANAPC16, ANAPC10, TMEM170B, TBC1D9, MRPS35, HSPA12A, LSM12, LSM11, CCND2, RPS27A, MAPK7, CCHCR1, MAP6D1, GPBP1L1, KDM4B, SMTNL2, LY6H, PCP4L1, THBS4, RAB3D, HSPA4, CEP83,
PES1, TMEM43, TMEM42, CEBPZOS, RPS8, RPL28, RPL22, DECR2, ZMYM2, GTF2I, SLC2A8, STMN4, HEY1, SEMA4D, ACER2, SPRY1, PLEKHA8, SATB1, CNNM4, PIP5K1B, PITHD1, SCEL, VPS16, BCL11B, FKBP3,
GM2A, PANK1, HPS6, YIPF3, LINGO3, GBP5, STAT1, BMPR1A, MAP3K14, GIPC3, ELFN1, KIAA0040, ACAP3, MACO1, ATP5MK, SGO1, MYG1, ITPRID2, CGAS, EPRS1, UTP25, RAMAC, RMC1, CAVIN3, CEP43,
VSIR, GPAT4, DMAC2, RIPOR2, SEPTIN1, CAVIN1, SHFL, KMT5C, MINDY4, TMEM131L, MTARC1, MTARC2, RXYLT1, PHETA1, OTULINL, SEPTIN11, SEPTIN10, SMIM40, AOPEP, BLTP2, BBOF1, PCNX4, PLPPR3, LARGE1, MINAR1,
ACOD1, MSANTD5, SMIM29, BNIP5, PTGR3, MTRFR, PLAAT5, RNF227, HYCC1, SCAND3, H2BC13, CMKLR2, H2AC1, SNORC, UQCC5, FNDC10, SMIM44, NICOL1, LIAT1, REDIC1, SMIM39, SLC38A12, SLC60A1, SLC9D1

Gene set: Ahr::Arnt
Link: https://jaspar.elixir.no/matrix/MA0006.2
